# Doc1 (Dorsocross1)

Organism: Drosophila melanogaster
Source: TFLink, small-scale evidence

Targets (2):
- rpr (reaper): electrophoretic mobility shift assay [REDfly]; PMID 19282966, 20965965
- Tl (Toll): DNase I footprinting,experimental interaction detection [REDfly]; PMID 20965965, 15870289
